Organism: Caenorhabditis elegans
Source: Alliance of Genome Resources disease annotations
Evidence codes: IEA electronic annotation

Associated genes (4):
- gon-2 (LSDAT_euk domain-containing protein;Transient receptor potential channel): implicated via orthology, IEA based on Trpm (Dme)
- gtl-1 (TRPM SLOG domain-containing protein): implicated via orthology, IEA based on Trpm (Dme)
- gtl-2 (LSDAT_euk domain-containing protein): implicated via orthology, IEA based on Trpm (Dme)
- otub-2 (ubiquitinyl hydrolase 1): implicated via orthology, IEA based on Otud7a (Mmu)

Disease: chromosome 15q13.3 microdeletion syndrome
A chromosomal deletion syndrome that is characterized by intellectual dsability, developmental delay, autism spectrum disorder and seizure, has material basis in autosomal dominant inheritance of partial deletion of the long arm of chromosome 15.
Identifier: DOID:0060394
Synonyms: 15q13.3 microdeletion; 15q13.3 microdeletion syndrome; chromosome 15q13.3 deletion syndrome
Parent terms: is a chromosomal deletion syndrome; is a intellectual disability; is a visual epilepsy
